CCN4 (Homo sapiens): relations recorded in curated interaction databases

CCN4 interacts with AXIN1 (HPRD) [PMID 16601693]; BGN (HPRD) [PMID 11598131]; DCN (HPRD) [PMID 11598131]; GSN (IntAct) [PMID 32814053]; HOXA1 (IntAct/BioGRID) [PMID 32296183]; OTX1 (IntAct/BioGRID) [PMID 32296183]; RNF123 (BioGRID) [PMID 29676528]; SMAD7 (HPRD) [PMID 16601693]; TGFBR1 (HPRD) [PMID 16601693]; UGGT1 (IntAct/BioGRID) [PMID 17353931].